Disease: autosomal dominant dyskeratosis congenita 2
Species: Caenorhabditis elegans
Database: Alliance of Genome Resources disease annotations
Description: A dyskeratosis congenita that has material basis in an autosomal dominant mutation of the TERT gene on chromosome 5p15.33.
Identifier: DOID:0070016
Synonyms: DKCA2
Parent terms: is a Autosomal Dominant Dyskeratosis Congenita
Evidence codes: IEA electronic annotation

Associated genes (1):
- trt-1 (Telomerase reverse transcriptase): implicated via orthology, IEA based on TERT (Hsa)
